Organism: Homo sapiens
Source: Harmonizome dataset GO Biological Process Annotations 2025
Set type: biological process
Association: gene-biological process associations from curated gene annotations
Measurement: association by literature curation

Genes (55):
- SMAD5 (SMAD family member 5)
- DLX1 (distal-less homeobox 1)
- TMEM100 (transmembrane protein 100)
- HFE (homeostatic iron regulator)
- SFRP1 (secreted frizzled related protein 1)
- USP15 (ubiquitin specific peptidase 15)
- BMP6 (bone morphogenetic protein 6)
- SLC39A5 (solute carrier family 39 member 5)
- BMPR1B (bone morphogenetic protein receptor type 1B)
- HJV (hemojuvelin BMP co-receptor)
- PPARG (peroxisome proliferator activated receptor gamma)
- ACVR2A (activin A receptor type 2A)
- RGMA (repulsive guidance molecule BMP co-receptor a)
- GDF5 (growth differentiation factor 5)
- TGFBR3 (transforming growth factor beta receptor 3)
- BMP2 (bone morphogenetic protein 2)
- SCX (scleraxis bHLH transcription factor)
- PDCD4 (programmed cell death 4)
- USP9X (ubiquitin specific peptidase 9 X-linked)
- SACK1G (scaffolding CK1 anchoring protein G)
- ENG (endoglin)
- RUNX2 (RUNX family transcription factor 2)
- ACVR1 (activin A receptor type 1)
- GDF2 (growth differentiation factor 2)
- CHRD (chordin)
- RGMB (repulsive guidance molecule BMP co-receptor b)
- BMPR2 (bone morphogenetic protein receptor type 2)
- TMEM119 (transmembrane protein 119)
- SMAD6 (SMAD family member 6)
- AMHR2 (anti-Mullerian hormone receptor type 2)
- SMAD9 (SMAD family member 9)
- USP9Y (ubiquitin specific peptidase 9 Y-linked)
- POU5F1 (POU class 5 homeobox 1)
- ACVRL1 (activin A receptor like type 1)
- BMP5 (bone morphogenetic protein 5)
- MAPK3 (mitogen-activated protein kinase 3)
- PHOX2B (paired like homeobox 2B)
- HIVEP1 (HIVEP zinc finger 1)
- SMURF1 (SMAD specific E3 ubiquitin protein ligase 1)
- ADAMTS12 (ADAM metallopeptidase with thrombospondin type 1 motif 12)
- GDF6 (growth differentiation factor 6)
- BMPR1A (bone morphogenetic protein receptor type 1A)
- BMP4 (bone morphogenetic protein 4)
- GDF7 (growth differentiation factor 7)
- BMP10 (bone morphogenetic protein 10)
- SMAD1 (SMAD family member 1)
- ACVR2B (activin A receptor type 2B)
- SMAD4 (SMAD family member 4)
- BMP7 (bone morphogenetic protein 7)
- DDX5 (DEAD-box helicase 5)
- VSTM2A (V-set and transmembrane domain containing 2A)
- ADAMTS7 (ADAM metallopeptidase with thrombospondin type 1 motif 7)
- SOX9 (SRY-box transcription factor 9)
- DLX5 (distal-less homeobox 5)
- MEGF8 (multiple EGF like domains 8)

Set: cellular response to BMP stimulus
Any process that results in a change in state or activity of a cell (in terms of movement, secretion, enzyme production, gene expression, etc.) as a result of a bone morphogenetic protein (BMP) stimulus. (Gene Ontology, GO_0071773)
Link: http://amigo.geneontology.org/amigo/term/GO:0071773
